immunological synapse
Canis lupus familiaris, Gene Ontology annotations

An area of close contact between a lymphocyte (T-, B-, or natural killer cell) and a target cell formed through the clustering of particular signaling and adhesion molecules and their associated membrane rafts on both the lymphocyte and the target cell and facilitating activation of the lymphocyte, transfer of membrane from the target cell to the lymphocyte, and in some situations killing of the target cell through release of secretory granules and/or death-pathway ligand-receptor interaction.

Identifier: GO:0001772
Synonyms: supramolecular activation cluster
Parent terms: is a cellular anatomical structure; part of plasma membrane
Aspect: cellular component
Evidence codes: IBA biological aspect of ancestor; IEA electronic annotation; ISS sequence or structural similarity

Genes annotated directly (6):
- ALCAM (activated leukocyte cell adhesion molecule): located in, IEA; ISS
- EZR (ezrin): colocalizes with, IEA
- LAT (linker for activation of T cells): is active in, IBA | located in, IEA
- LGALS3 (galectin 3): is active in, IBA | located in, IEA
- PRKAR1A (protein kinase cAMP-dependent type I regulatory subunit alpha): colocalizes with, IEA
- SCIMP (SLP adaptor and CSK interacting membrane protein): is active in, IBA | located in, IEA

Genes annotated directly: located in, IEA (22):
ARHGDIA BCL10 CALHM6 CARD11 CD28 CD6 CORO1A CRTAM DLG1 DUSP3 HAVCR2 IL4I1 ITGAL LCK MYH9 PTPRJ RHOH SKAP1 SNX27 SOCS6 STOML2 ZAP70

Genes annotated directly: is active in, IEA (5):
- PRF1 (perforin 1)
- STX11 (syntaxin 11)
- STXBP2 (syntaxin binding protein 2)
- SNAP23 (synaptosome associated protein 23)
- CACFD1 (calcium channel flower domain containing 1)
